# Kinome_338

Organism: Homo sapiens
Source: DSigDB
Evidence: kinase inhibitor profiling, Roche panel

Targets (2):
- MINK1 (misshapen like kinase 1): Ki 12.5893 nM
- CDC7 (cell division cycle 7): Ki 0.398107 nM
